# gamma-catenin binding

Organism: Homo sapiens
Source: miEAA, miRPathDB GO Molecular function mature

microRNAs (8):
- hsa-miR-204-5p
- hsa-miR-155-5p
- hsa-miR-449a
- hsa-miR-34c-5p
- hsa-miR-138-5p
- hsa-miR-218-5p
- hsa-miR-27b-5p
- hsa-miR-199a-5p
